Organism: Homo sapiens
Source: Enrichr library Rummagene transcription factors
Set type: gene sets mined from supplementary tables of open-access papers
Resource: https://rummagene.com/

Genes (1971):
FST SUCLA2 CXXC5 TK2 IGLON5 MBNL2 KCNQ5 FKRP CAMK2N1 ORC1 DENND11 VWA5A STRA6 PLEKHN1 MORC4 AMOTL1 ACOT2 TP73 FAM89A CLIP4 FAM135A INPP1 NCAPD3 RNF19A SLC39A4
SLC18B1 PITPNC1 VDR LGALS3 LAYN LMO2 RSPH3 UGT2B28 CFD KALRN WNT3 HIRA FAM76B H2AC8 CREBRF GBP3 SDC3 BMF SAA4 COBL HSD17B7 PON2 ARHGEF25 EDA C5
ALCAM BLOC1S4 CLK1 ADAM19 ATG10 WDR31 RGL1 PIK3R3 MXRA8 KRT15 PWWP2B FAS HCST RNF146 SOX6 SCML2 PDE5A EXOC6 FAM241A SLC35B3 CD3D PANK1 ZRANB3 TMEM208 HIC2
ANXA6 RHBDL2 SGCB PLEKHA3 PHGDH SOCS1 TRIM50 AP1M2 CCN1 SQLE SLC40A1 MARCHF2 TRIM2 DOK6 DOCK4 RASA3 TUBB2B NARS2 KATNAL1 GADD45A MSMO1 S100A6 MIS18A LIN7A ZBTB4
GABARAPL3 POFUT4 TJP3 MT2A NCDN ZFYVE28 SEMA4B ANKRD1 EFHD2 RND3 FASN FOXC1 DNALI1 HOMER2 TRPM4 SLC22A25 CHPT1 SNTB1 GTF2H2C MYNN SERPING1 ENTR1 FNBP1 RHOC DCAF1
SLC29A2 RBP4 CORO2B DNAH17 ASAP2 PDK3 MECOM CYP2S1 DLG3 MYCN PPP1R18 PTPRH UNKL CLNS1A JDP2 VNN1 DKK1 TMEM123 SLC2A8 ETV6 METAP1D PARP3 SHROOM4 ROM1 NRARP
RABGGTB RBP1 THBS3 PMEPA1 ARNT2 DPF3 SPACDR STAMBPL1 ACSL5 TAF1D ORM1 KLF9 HYCC1 SP140 CREB5 ATP6V0E1 AP1G1 MYO5A TF BEAN1 GPSM1 CCDC191 MCC RAB17 RALB
IDH1 H4C6 MYBL2 HDGFL3 HSD17B8 PNRC1 BIRC5 OSBPL3 NUDT4 MBTPS1 POLE2 TERF2 PACS1 SEC14L2 CACNA1H THNSL1 KDF1 PCIF1 PLK3 KANK4 ABTB1 ZNF880 DNAJC12 CFAP263 BIK
SULT1A2 DEFB1 CAMK2N2 LRRC73 ARAP3 PLEKHH2 DHFR GDF7 CNN1 TMEM221 AKR1B10 ADGRE2 DUSP4 UBE2E3 CEP41 HAL APEX2 ZNF608 ATP10A SLC26A2 ADAMTS14 TMEM59L TTC6 NAT8B HMGCS1
CDHR2 PLAUR AGXT TWSG1 PXN SLC2A9 SLC16A5 MAF SLFN5 ABCB1 ATP1B1 FIGN CYTH3 APBB2 LIPH SRPX2 FGFR2 CDKN1A RCN1 GABARAPL2 FOXA1 HDAC7 RIPPLY3 NUDT19 PLB1
PPP2R2B STEAP2 SELENBP1 SERPINB6 H4C3 CERS1 SLC25A29 ASB13 TSGA10 IMPA2 SPATA33 EARS2 RASSF2 RGS5 PTCH1 TNNI3 SLC16A10 HSPG2 SEMA3A PMF1-BGLAP PAX6 CYB561A3 SLC12A2 DEPTOR TMPRSS3
FKBP7 MSRB2 ZC3HAV1L HOXA10 ZSCAN5DP RRAD IGFL4 ZFP36L1 GASK1B KISS1 JUN APOH PDIA4 ZFAND5 ZNHIT2 IL1RAP MVK IGFBP4 PHC2 SLC20A2 LTBP2 MEIS3P2 ALKBH8 C4BPA TPM2
CEBPZOS LIN54 PPP1R3G RPS6KA3 FKBP3 GPAM SORBS1 KREMEN2 ASPM RSPH4A ARHGAP45 CD83 DUSP5 TGFB1I1 TAF12 CTTNBP2NL PPP1R9A RIPK4 UGT2B17 PYGL MASP1 GPX3 KCNMB4 SC5D KRT13
FYN PTRH1 TOM1L2 EHHADH SIK3 TMEM54 SLC10A7 SLCO4A1 IPO13 DECR1 COLGALT2 SGPL1 GTPBP3 SIK1 PRTG TMEM139 VEGFA KLK6 UBE2O CYP8B1 SPART PDE4C PIP5K1B S100A13 FTL
IGFBP6 SCMH1 GFOD1 ARSB ZNF208 LIM2 GINS1 IFITM3 FAM20C MCM2 CLDND2 LTBP1 MANSC1 NID1 GCNT3 AKR1C1 IL18 GRK3 H2AC4 PCYT2 FDPS BEX1 BIRC7 POP1 DIO1
WDR5B DNMBP CTBS SMIM30 TNFRSF21 IFITM2 TRRAP PPL VASN TXNRD2 ABR JADE1 ZNF397 ANO8 CREB3L2 KHK GNE ELOVL2 DPYSL3 CPNE2 PXYLP1 LRCH1 UBE2C MATN3 KITLG
SERTAD1 CDKN2A PLEKHG5 DDAH1 L1CAM ARHGAP19 LYPLA2 HHEX MYCLP1 EPHB1 MPP1 GOLM1 SLC39A14 ZSCAN5A WDR45 SMLR1 TP53INP1 ORM2 TRIP13 AK4P3 PDK1 RAD9A PAXX MMAB PCOLCE
JUP EDARADD VIPAS39 ZSWIM7 KREMEN1 EIF1AY AHDC1 CFAP57 LYVE1 ASTE1 ADK DSTN H4C16 PORCN MIDEAS CES1P1 CDH1 AP1S3 MISP MAML3 ENKD1 ARHGAP40 SH3PXD2B ITIH2 PALD1
HNMT NADK2 CEP57 FRMD5 C8orf44-SGK3 LENG8 SUPT3H UBASH3B TGFBR2 SBK1 SMIM14 GDPD5 SLC22A9 EREG UFSP2 UGT2B4 RINL BGN PCK2 SERPINB8 PHACTR2 HCFC2 RAB34 ACSL4 CCDC148
PPP1R2B JMY CD82 ELF4 ZNF704 EBP FAM227A ART4 TMEM216 NABP1 PEX11A SEL1L3 CDC6 ACOX2 BCL2L13 TSPAN1 MYCL IFI27L2 UPK3A NPM2 LGALS1 RIT1 LRIG1 PPARGC1A TAMALIN
BAMBI OSCAR ABRACL SMOX TRADD TNNI2 MYO10 GTF2H2C_2 BAIAP2L1 SYDE1 MACROH2A2 FAT1 LAIR1 WBP1L OSR1 DTX4 NSL1 IL1RN PDLIM2 PABIR3 YIPF3 PM20D2 ANXA3 NIPSNAP3A LRPPRC
PPP1R2P1 FAM234B PLPPR1 SLC2A1 CNN3 AKR1C3 GPHA2 IL6R ASB2 TCP11L2 MSRB3 FOSL1 MACF1 NDUFA5 ENPP3 UGT2B7 SPARC GIP MFGE8 ACOT13 NUMBL CCNJL ARHGAP29 SHPK LCE1E
CKM DLX2 MB21D2 SP100 METTL25 MNX1 ADGRE5 FAIM H4C11 ALKAL2 TM4SF1 PRPSAP2 TAS1R1 B3GNT7 ADGRG1 ABCB4 TRMT10B SDSL BBS5 FZD4 COMMD10 ZNF25 FANCE SHH GATA6
MGST1 BMPR2 IGFL2 ZAP70 RAP1GAP2 PPIC NR0B2 GPRC5A RUSF1 CBS CHIC2 PDZK1P1 RBM47 CYP2R1 CCDC198 S100A4 MUC13 ACSM2B PIF1 LY96 LSM6 ECE1 ZBTB46 TMEM158 INTS4
APOA5 RTL8A DOLPP1 PSD4 F11R CTH H4C14 TESC USP20 FIBCD1 EML6 ACSS2 FBXO44 SETD7 B4GAT1 CHMP4C POGLUT3 PIK3IP1 HPX PDP1 CCDC112 PLA2G2A DTX3 RDH11 DRC4
ARG1 ZC3H12D RHBDF2 MTA2 FAM222B TERT FAM110B APOL6 SPSB3 SYTL4 VGF SERHL2 SCARB2 GRAMD1A UTP4 TRPV2 QPCTL OAS1 DYNC2LI1 GPCPD1 NEK3 ABLIM3 ACADSB TRIM15 ANTXR2
CCDC83 F2RL1 TBC1D2B CLIP2 TRIM14 ELK1 LTBP3 TTC9 TRO CCNDBP1 TSC22D3 PANX2 SULT1A3 ENO2 STYXL1 HPCAL1 ABCC4 RASSF6 PLAAT3 ZNF503 MT1X MTARC1 KLHL24 RAB11FIP4 ITGB2
TMEM67 COTL1 UPB1 PAPPA ZBTB8A MXRA7 LEF1 HES5 PPARGC1B PMAIP1 PDK4 ANGPTL4 HS3ST3B1 S100A2 TFPI2 LIPG FDFT1 ITPRIP RWDD2B ZNF512 RHOQ FAM227B ZHX1 SYTL1 IGFBP7
TMSB10 RAB3B APCDD1 SEPHS2 ZNF414 ASPH DMTN FADS2 SLC2A3 ZBED3 SLC27A2 TSPAN8 ELK3 GAS7 LOXL2 ADAM22 CYP3A5 SDHAF2 YY1 ATAD5 CD109 STAT5A MAMSTR TMEM9B ABHD15
DNMT3B LSP1 NDST1 BCAR3 TRIB2 RAVER2 TINAGL1 H4C8 PFKFB4 NAGS DPP10 SLC9A7 FABP1 NAAA S100A14 LRP8 SSU72 ESAM RERE FZD3 UBA7 S100A16 TMEM135 CP SYPL2
ELF5 SYNE2 DHRS2 SH2D2A KRT8 PALLD GPR160 ZKSCAN4 NDUFS2 LACTB2 VASH1 AASS H4C13 VASP PPP4C KIF27 SGK3 HSD17B4 NDRG2 ALG9 CTSV PLP1 CPT1A PIR MTARC2
PCCB SERPINE1 SH3BGRL3 SNX27 TROAP PAFAH2 RBMS2 ALDH3A2 TMPRSS5 DZIP1 SLC5A9 CDCP1 CEP126 FHL2 YPEL5 CYB561 SLC66A1 ACAA2 LRRC41 MRPS28 LAMB2 ENPP2 GEMIN2 LPCAT2 RBM4
ACSS1 CYP11A1 RBBP8NL ALDH6A1 IER2 FBLIM1 TLE1 TFF1 GSTA1 SLC17A2 ULK1 F12 SLC51A PRODH2 B4GALNT3 FHL3 SMIM29 PRSS56 DIPK1A MEF2D SGK1 POGLUT1 FRMD6 PIAS3 BTBD9
ZNF585A MAP1LC3B HUNK HMGCR PDGFRB GDPD3 LRTM2 ERP27 MVP MAL2 APOL1 TLDC2 SOHLH1 SH3GLB2 GLRX AOX1 MINDY2 LMAN2L USP41P SSC4D PPM1H LEAP2 BMP6 PINK1 TFDP3
AKR1C2 MPP7 GNAQ VMP1 ORAI3 IFTAP ATP7B TBC1D4 CBX5 SP140L BUB1 A2M DST LIN52 ABLIM1 PERP CCND3 MYOM1 ZNF22 ZAN RHBDF1 RNF183 SCGN TMEM217B WEE1
AMER1 ITPR3 AK4 IGF2 ZFHX2 PCSK9 SEMA3C DDX19B S100A11 KIF20A HARS2 LYPLAL1 ZSCAN5C ST3GAL6 FABP5P3 H4C2 FMNL3 SMARCA1 MPZL3 ANLN P4HA1 ALDH8A1 YIPF2 AREG FLRT3
SKP2 CLCN3 MAB21L3 AGR2 CYP1A1 SLC35E2B ZNFX1 OTUB2 AKIRIN1 BCAS1 GRAPL CLDN11 EID1 NLRP1 PCDH1 RHOBTB3 EVL PLPP1 DACT2 SEC61B FBXO2 TMEM106B PBXIP1 PHYHD1 THRA
FTH1 PCYT1B NEIL1 NEK9 KIAA0319L ALDOC ITGB5 NKX2-5 DBT CCDC9B PHLDA1 TLN2 CTSC ARHGAP5 AZGP1 CMTR2 ZNF672 MTCL1 CCND2 SOX4 ANKRD37 UBE2L6 METRN SSTR5 PIEZO2
IER5L EVA1B FLVCR1 RASD1 HEY1 UEVLD BEX3 APOL2 DBI ABTB2 PAM HECA SDCCAG8 CRIP2 SHANK2 PGRMC1 CDCA7 ARHGAP10 COA8 RAB40AL VCAN RECK STAT6 RIPOR2 TENT5A
NIPSNAP3B NSRP1 GSR NR6A1 IGSF1 PRF1 TXNDC15 PPP1R2 EID2B LRP12 ASS1 BABAM2 H2BC13 MPZL2 PRRT3 KNG1 KLHDC4 RAMP2 TFAM INAFM2 ZSCAN2 RORA ECH1 CRYBG1 ARSA
IBA57 MIF4GD SUCLG2 ZC2HC1C ZNF729 WSCD1 CDKN2B COPS4 SULF2 DAB2 ARHGEF17 SOBP BNIP3 DNASE1 TEF CHCHD10 SYNGR3 CUEDC2 B3GNT3 ONECUT3 LFNG DCLRE1A A1CF AFMID ARL4D
GDPD1 TADA2B TAX1BP3 TUBA4A CAPRIN2 SLC4A7 TMEM170B CEP135 F2R NFATC2 NR1I2 CTSB EPC1 BATF RPRD1B SLC22A10 ADH4 ACSM3 CITED2 ACTA2 EMP2 ZNF711 ACAT1 AAMDC SIX1
N4BP2 RHOB UAP1L1 EPB41L1 PNPLA7 CD3G PARP14 CFAP44 CFAP418 IRX3 CYBA NSMCE1 CHI3L1 DYNC1LI2 EPS8L3 DCBLD2 FCER1G SPINK1 PTPRN2 DNAJB1 RAC3 POU5F1B AKR1D1 CDH2 MSLN
ITGA3 SIRPA KNL1 CALB2 DLGAP4 CIDEC PNMA1 PCK1 SH3GLB1 PAK1 SNN SLC48A1 MISFA TLE3 SOX8 LAIR2 TOMM34 SESN3 CD99L2 KLF5 PRRT2 PROZ JAM3 ORMDL2 ADAMTS6
LRP11 CES1 SLC38A3 LIFR CEBPB MICAL2 SPCS2 RAPGEF6 KIF18B AMDHD1 SH2D5 ARV1 STK10 GSDME RBKS FRMD3 ZBTB18 ATOSB TGFBR1 ITGA1 VSIG2 TUBB1 AMOT SPRY4 DERA
LRRC75B IGFBP5 NR1H4 MATCAP1 IFI27L1 ACAT2 KANSL2 NT5E LCK HERPUD1 C7 CCDC183 CD59 DLX1 TMEM126B GJC2 CTSE CPN2 SYTL2 CYGB FTCD MPV17L SLU7 MTHFD2 WWC2
MRPS10 SEC62 SCARA3 EFHD1 SUSD2 ZSCAN5B LOX LCE1C MCHR1 GDA POU5F1 TTC5 NETO2 CDC25A ITGB1 RBP2 RABL3 SNORC RAB40B MKS1 COX14 MTSS1 NAT14 TMEM80 SPOCK2
CKB KDM4A IRAK4 ERCC1 RPS6KB2 TIMP2 SPRY1 TNFAIP8 ALG6 CEP85L RARG NCOA2 BTBD19 ABCG2 PTAFR TACC2 SBF2 H2BC5 RASSF3 CCNB2 REEP6 CYP4F3 SPSB2 TMEM268 CILK1
LMCD1 TNFRSF1B SNRPF RAD54L TGFB2 SLC6A8 BTBD16 TGFA HACD1 SYNJ2 HEG1 TEP1 GRK5 TRIM69 ONECUT2 TRPV4 MEIS3P1 SQOR TICRR SHISA4 PLK4 NBEA PUS10 TEX9 STARD4
CHST15 GBP1 MAT1A RTL8C COL16A1 COMP MPC1 AKAP12 AKAP6 FZD2 ZSCAN26 TBX3 JADE2 SHMT2 TNFSF14 MID1IP1 SYT5 FAXC RDH10 MEIS3 PARD6A LSS C2CD5 ZG16B GRB10
DMKN CBLB GSTA3 ZNF99 NPM3 PLD1 KLF15 IER3 CBX6 PDCD4 PJA1 PAQR5 VPS28 MFSD6 ORC6 ATP8B1 ALB GDF15 TRIM38 AMMECR1 CCL20 PBLD SLC29A4 ZNF367 DBNDD1
DNASE1L1 CCNG1 CLCN6 RAB15 CLDN14 E2F8 PSRC1 FRMD4A AQP11 UBXN8 TMEM127 NIPAL1 HIP1 TMEM74B MICAL1 NRP2 TRA2B PER3 CLIC1 RPH3AL GRAMD2B CUEDC1 SEPTIN6 AHNAK2 WNT7B
DGKQ PMF1 PRPSAP1 TRNP1 TTR SALL4 SCN1B RAB31 LCE1B DUSP6 IGSF8 SASS6 ADI1 HSPBAP1 LMNB1 FAM117A NR4A2 ABCA7 RCE1 PROM1 GDI1 EDN1 BAZ2B NMNAT3 GPR155
TTLL3 KRT23 SLC19A3 ORAI2 PWWP3B SLC37A1 CHEK1 GSTA2 GAREM1 EIF1AX QSOX1 CDH16 GNG4 CHST13 OPHN1 CDCA7L SLC30A10 TAF9B TMC5 KCTD6 FRK NCOA5 WDR54 THRB FAM110C
HSD17B12 GLUD2 RAB40A SLC2A4 ST3GAL1 PPP3CB CNIH3 BMP4 NUP35 PANK3 MLLT11 GLCCI1 PEG3 BAG1 PLXNA4 MCM4 AGBL3 FBXO32 KCNC4 PRLR MIXL1 THUMPD2 CADM4 HYLS1 GXYLT2
MTTP SLC26A1 SCCPDH MAPK13 KCTD17 SULT1A1 KLF6 MCEE ASAP3 TACC1 PRSS23 TBKBP1 KHNYN SDHD UGT2B11 DPP4 SHANK3 HAMP MAST4 ARG2 CLYBL PHF19 GABARAPL1 ZNF804A CYP19A1
COMMD2 NAV2 DARS2 TMEM17 GTF2H2 MND1 CRABP2 PPARA MLXIPL CLTB SLC2A14 SGK2 CTSL PLEKHG4 HADH EEF1A2 NPHP3 SLC38A2 TH THAP3 SLC4A11 NXPH3 CENPA SLC9A8 PLCH2
MEST UNC93A TRAF3IP2 ALDH1L1 AMPD3 IRAG1 TSPAN7 DHFR2 YPEL3 MYO18B FADS1 GMFG RGS10 GRAP PGC ANKRD13B WDFY2 GBP2 SERHL STT3B INAFM1 BHMT2 SEC61A2 TSC22D1 LETM2
UGT2B10 STARD10 TMEM220 PRDX3 GRIN2D CTHRC1 KISS1R CNNM2 IQCK SREBF2 MRPL11 PDE2A PTGR1 ZNF107 KRT18 SLC7A2 PLAC8 SPDL1 C8A FAF2 SMPD1 KRT12 XRCC2 CMTM3 CD14
DLX4 TAFA5 NUDT2 GLIPR1 APOC3 CLDN4 NEURL1B SOCS2 TMEM231 NOS3 H4C5 RMI1 PCSK6 NRP1 TEAD2 STMN3 PLIN2 KLB DDC ADORA1 BUD13 ZNF585B CALCOCO1 ISM2 ATP2B1
PTMS COMMD8 THBS2 SFXN3 TRIM10 ACSM2A MRTFA CTXN1 LPXN MAGI1 TIGD3 SARDH RIN1 PHF21A CPA6 ENDOD1 P2RX5 APOB SEPTIN11 P2RY2 TMEM217 PCSK5 HK1 FABP5 ABCG8
MRPL39 APIP TET1 LAPTM5 PKIB F3 IGFL3 FNDC4 DLK1 TRMT10A UBE2H CSF1 MYO6 BHLHE41 ARSI MOSPD1 NFATC4 FUT8 DAPK1 OSBP2 LSM11 ETFDH CLCN5 WDTC1 CHRAC1
CIAO2B SACK1D MAN1A1 EHBP1 PNPLA3 AFP HPRT1 DHCR7 SREK1IP1 IL1R2 NRTN ARL4A DHX58 TCIM CAP2 IL22RA1 MGAT5B TIMP1 STC2 UBXN10 DLX3 MAP1LC3B2 KIF3C ESYT3 ST3GAL2
BTG3 GOLT1A PEX3 GALNT10 GREB1L RNF43 PLAU SGMS2 ONECUT1 ITPR1 RIMKLA CHKA NOL3 QTRT1 GINS3 STN1 EPO SGSM2 ZDHHC7 CETN2 NKIRAS1 MEAK7 SERPINE2 DPF1 PDE11A
GDAP1 SLC5A11 RRAGA NUDT15 ABCB8 EEIG1 ERCC8 PLEKHG3 SLC1A2 GLIS2 ZIC2 CD74 OSTM1 CD9 PARVA A4GALT TMEM200B POU4F1 SLC6A2 KLHL14 NBR1 TCN2 BCAR1 SCAPER CCNA2
SLC35E2A ATG16L1 ANXA4 NPAS1 TYW2 DYNLT2B SULT1A4 NAT8 ACSL1 SYNE1 ROBO4 NR1H2 RMI2 HK2 FAM219A CAB39L GAS2 AMN ERLN CCDC92 AP4S1 GPC1 INHBB INAVA TMEM156
H4C9 DDIT4 NCOA3 TUBA1A HSPA12A FOXO4 PLTP GSTA5 SLC35E4 DLAT TUB SMO IL11 KLHDC9 GLDC GNB5 CCDC171 BEX2 TUBB6 H4C12 CACNA2D4 SCD STK16 ARHGEF39 TMSB4X
SLC22A3 ZNF513 PLEKHA6 SLC27A1 WDR91 PLP2 JUNB SPINT1 CLDN6 H4C4 PDGFA NMRK1 PLLP MAP3K6 RBPMS2 NDUFV2 SEMA7A TFDP1 ISOC1 AXL ZMIZ2 SERPINC1 GLUD1 UNC5CL CDC42SE1
UCN CASZ1 TFR2 CPEB4 LAPTM4A SLC25A33 CA5A ABCA5 INKA2 PLAG1 TRAPPC6A PRR15L BICC1 IFI27 TANGO2 CLMN MELK LACC1 CD93 A1BG ZCCHC2 OSR2 HGSNAT KRT80 MLYCD
PRR5L GDNF JAG1 CITED4 RTKN2 DUSP9 KIF15 SERINC5 H1-5 BMERB1 SLC13A5 DDR1 NGFR NIPAL3 TMEM86B GPR137B HSD11B2 RBM24 KIAA1549L EFNA1 FAM43A RNF14 FAM3B TOR3A BTF3L4
S100A3 MVD LRP10 ARHGEF40 ENPP1 LTB4R ENG PRX TNIK NSMF HTRA2 ARRDC4 SORL1 EGR1 MAP2 EGLN3 CD7 C1QBP SLC12A3 CPVL DLG4 PRELID3A TNS4 TMEM52 ARFGEF3
LCE1F CSGALNACT1 ZNF91 ZFP14 H4C1 SPTLC3 NUP205 SAPCD2 KCNJ10 PRR5 LIPC EFCAB12 ITGA10 SERPINB9 ECSCR PAX8 PLCD3 SULT2A1 KRT19 ZNF32 CEMIP RIPOR1 ODAM METRNL PDLIM7
COL4A6 HCN3 POMGNT1 CLDN1 TIE1 CHRNA5 PLA2G12B ITGA2 SYT13 CDR2L SPSB1 DBF4 PDPR CAPN2 SYNE3 RHOG NCAPH LIMK1 NME3 NCOA1 MYBPH H4C15 VAV3 EPHA1 RGN
HNF4G LCA5 RNF157 KRTAP3-1 PID1 CTSS COMMD3 TGM2 NFE2 MAPT FAM167B TGIF2 PAQR9 CXCR4 PSD3 SZT2 KRCC1 WDFY3 F11 ELOVL6 FERMT2 KCNF1 ERCC2 ZFX ACOT1
SHF BHLHE40 SLC30A3 CRYAB CD302 HSD17B2 AKT1S1 AKR1C4 JAK3 STOM PHLDA2 SLC7A5 HMGB2 ARHGAP21 ATP8B3 USP6NL RTL8B PEG10 HIBADH XYLB SLC25A41 QPCT PDLIM4 PLCXD1 MAPK3
PSKH1 YPEL1 SLC2A13 IDS MAP2K6 NUAK1 CHST14 RFX3 UGT2B15 ATP1A1 CCDC69 CCN3 DAAM2 ABCB10 NAV1 FCHSD1 NUF2 CNTLN SAT1 TNFRSF11A SELENOP PPP1R1A COL9A2 AKR1B15 ETS1
TNS1 PEX1 VTN ATXN2L PARD3B CREG1 SYT11 SLC44A1 GGT5 USP18 RGS3 ENTREP3 IGFBP2 TSPAN5 PIGK PDE8B NFKBIZ ASB4 FUT7 APOA1 ZNF217 ATOH8 CHURC1 ANKRD65 CNKSR3
SERPINB1 ADAMTS4 TTYH1 IGSF3 FOSL2 IL34 JAK2 CC2D2A MMP14 HTRA1 MPZ CEMIP2 RASGRF2 CBFB ZC3H6 DTD1 RILPL2 PDZK1 FGF9 ALG14 RTN1 SLC25A27 CPA4 P2RY6 SH3RF1
ARAP1 F7 DUSP18 INHBE ZBTB20 PIGM FECH ZKSCAN3 DGKA TRIB1 UGDH CBX7 MYO15B SRRM3 ALDH1A1 SNTA1 ZFYVE1 SMURF2 SUGCT SLC43A2 CLU

Gene set: PMC8200296-LSA-2020-00928 TableS2.xlsx-table S2 DEGs Log2Foldchange 0-Table S2 List Of DEGs Induced By YY1 Knockdown YY1
Study: PMC8200296
